# AGOMELATINE

Organism: Homo sapiens
Source: Probes & Drugs

Targets (6):
- HTR2A (5-hydroxytryptamine receptor 2A): antagonist; biochemical pActivity 5.4
- HTR2B (5-hydroxytryptamine receptor 2B): antagonist; biochemical pActivity 6.6; cellular pActivity 5.68
- HTR2C (5-hydroxytryptamine receptor 2C): antagonist; biochemical pActivity 6.2; cellular pActivity 6.15; drug target
- MT2A (metallothionein 2A): biochemical pActivity 10.38
- MTNR1A (melatonin receptor 1A): agonist; biochemical pActivity 10.2; cellular pActivity 9.7
- MTNR1B (melatonin receptor 1B): agonist; biochemical pActivity 10.06; drug target
